Organism: Homo sapiens
Source: Alliance of Genome Resources disease annotations
Evidence codes: IAGP association of genotype and phenotype

Associated genes (1):
- AMACR (alpha-methylacyl-CoA racemase): implicated, IAGP

Disease: congenital bile acid synthesis defect 4
A congenital bile acid synthesis defect characterized by intrahepatic cholestasis, malabsorption of fat and fat-soluble vitamins, decreased serum cholesterol, and increased levels of THCA in bile, serum and urine that has material basis in homozygous mutation in the AMACR gene on chromosome 5p13.
Identifier: DOID:0111068
Synonyms: Cbas4; intrahepatic cholestasis with defective conversion of trihydroxycoprostanic acid to cholic acid; Trihydroxycoprostanic acid in bile
Parent terms: is a congenital bile acid synthesis defect; is a intrahepatic cholestasis; is a peroxisomal disease
